Compound: SB 200646 hydrochloride
Species: Homo sapiens
Database: Probes & Drugs

Targets (19):
- BLM (BLM RecQ like helicase): biochemical pActivity 4.6
- CHRM1 (cholinergic receptor muscarinic 1): biochemical pActivity 5.3
- CYP1A2 (cytochrome P450 family 1 subfamily A member 2): biochemical pActivity 7.1
- CYP2D6 (cytochrome P450 family 2 subfamily D member 6 (gene/pseudogene)): biochemical pActivity 4.6
- CYP3A4 (cytochrome P450 family 3 subfamily A member 4): biochemical pActivity 4.9
- HIF1A (hypoxia inducible factor 1 subunit alpha): biochemical pActivity 4.5
- MAPT (microtubule associated protein tau): biochemical pActivity 4.7
- NFKB1 (nuclear factor kappa B subunit 1): biochemical pActivity 4.85
- NFO: biochemical pActivity 5.5
- NPC1 (NPC intracellular cholesterol transporter 1): biochemical pActivity 5.04
- PHKA2 (phosphorylase kinase regulatory subunit alpha 2): biochemical pActivity 4.7
- PKM (pyruvate kinase M1/2): biochemical pActivity 5.3
- PMP22 (peripheral myelin protein 22): biochemical pActivity 4.47
- PTPN11 (protein tyrosine phosphatase non-receptor type 11): biochemical pActivity 4.6
- RAB9A (RAB9A, member RAS oncogene family): biochemical pActivity 5.5
- SMN1 (survival of motor neuron 1, telomeric): biochemical pActivity 4.45
- THPO (thrombopoietin): biochemical pActivity 5.8
- TP53 (tumor protein p53): biochemical pActivity 4.9
- TSHR (thyroid stimulating hormone receptor): biochemical pActivity 4.6
